Organism: Mus musculus
Source: Mouse Genome Informatics, Mammalian Phenotype annotations of single-gene genotypes

Genes whose perturbation gives this phenotype (1):
- Prss56 (serine protease 56): Prss56<glcr4>/Prss56<glcr4> PMID:21532570

Phenotype: posterior microphthalmia
reduced average size of the back of the eye
Identifier: MP:0010081
Parent terms: is a microphthalmia
